Organism: Rattus norvegicus
Source: Rat Genome Database disease ontology annotations
Evidence codes: ISO sequence orthology

Genes annotated directly (1):
- Gabrg2 (gamma-aminobutyric acid type A receptor subunit gamma 2): ISO from OMIM; ISO from ClinVar PMID:11326275

Disease: familial febrile seizures 8
A familial febrile seizures that has material basis in heterozygous mutation in the GABRG2 gene on chromosome 5q34.
Identifier: DOID:0111298
Synonyms: familial febrile convulsions 8; FEB8; GEFS+3 familial febrile seizures 8
Parent terms: is a familial febrile seizures
Child terms with annotated genes: Generalized Epilepsy with Febrile Seizures Plus, Type 3 (1); Childhood Absence Epilepsy 2 (1)
